# purine nucleobase transport

Organism: Homo sapiens
Source: Harmonizome dataset GO Biological Process Annotations 2023
Set type: biological process
Association: gene-biological process associations from curated gene annotations
Measurement: association by literature curation

The directed movement of purine bases, one of the two classes of nitrogen-containing ring compounds found in DNA and RNA, into, out of or within a cell, or between cells, by means of some agent such as a transporter or pore. (Gene Ontology, GO_0006863)

Genes (9):
SLC28A1, SLC28A2, SLC29A2, VDAC3, SLC29A3, SLC43A3, SLC29A1, SLC28A3, AQP9

Link: http://amigo.geneontology.org/amigo/term/GO_0006863
